Organism: Homo sapiens
Source: DisGeNET, all sources
Class: Disease or Syndrome

Score 0.3 or more (3):
- MAPT (microtubule associated protein tau)
- CDK5 (cyclin dependent kinase 5)
- GSK3B (glycogen synthase kinase 3 beta)

Score 0.1 to 0.3 (6):
SNCA TARDBP RMDN1 RMDN3 SYBU RMDN2

Score below 0.1, mostly text-mined (236):
ALOX5, APOE, GABPA, NFE2L2, UBB, APP, PTPA, PRNP, REG1A, LRRK2, MSMB, MAPK8, PSPN, PSPH, STXBP3, EIF2AK3, RIDA, SIRT1, BPIFA2, BDNF, HSP90AA1, TREM2, MIR132, CRK, MAPK14,
CX3CR1, FKBP4, HSPA4, PIN1, MAPK1, SOD1, AIMP2, GRAP2, AHSA1, PARK7, ADNP, RNF19A, POLDIP2, SGSM3, IGLON5, ACTB, AKT1, BIN1, CASP3, DLG4, FUS, OPN1MW, GGT1, GRN, HSPA8,
HSPB2, IRS1, LMNA, MT-CO2, NPC1, PDC, MAPK9, PSEN1, SRSF2, SYK, TP53, OGT, SYNJ1, OGA, NECTIN3, CTNNBL1, EFHD2, TTBK1, STH, GGTLC5P, GGTLC3, GGT2P, OPN1MW2, GGTLC4P, OPN1MW3,
SERPINA3, ACHE, ADORA2A, GRK2, AIF1, APOB, KLK3, ARG1, BMAL1, BRCA1, TSPO, C3, C3AR1, CAPN2, CAST, CASP2, CD36, CETN1, CHI3L1, CREB1, CSF1R, CST3, CTSD, CTSS, DCTN1,
DDC, DPP4, RCAN1, DYRK1A, MARK2, PTK2B, FAT1, FKBP5, MTOR, FYN, GABRG2, GFAP, GH1, GTF2H1, HTT, HDAC2, HMOX1, HSF1, HSPA1A, HSPA1B, HSPB1, IAPP, IGF1, IGFALS, IL1A,
IL1B, IL6, IL10, LEP, MAP2, MECP2, MFGE8, MID1, MPZ, NEFL, NGF, NGFR, NOS1, NR4A2, PRKN, PLA2G4A, PLAG1, PLP1, PRKAA1, PRKAA2, PRKAB1, PROS1, PTGS2, PVALB, RBM4,
RELA, ROS1, RPS6KB1, SET, SFPQ, TRA2B, SLC12A3, SMARCA1, SOAT1, SP1, SRPK2, SYT1, TH, TIA1, TLR4, TNF, TPO, TSC1, TTR, TYROBP, EZR, WFS1, TFEB, PSCA, USP9X,
PER2, SQSTM1, USP13, HSPB3, USP2, LGI1, NRXN3, NPEPPS, CLOCK, SCRN1, NUAK1, AKT3, HDAC6, RANBP9, DNM1L, MPHOSPH6, KAT5, KHDRBS1, HSPH1, CYP46A1, PPARGC1A, SNW1, NMNAT2, PLEKHM2, BACE1,
NUP62, CNTNAP2, FGF21, CD274, PSAT1, PRLH, SDF4, DCTN4, PPME1, LCMT1, INPP5K, TESC, OTUB1, VPS35, RNF213, MARK4, PTBP2, GORASP1, NMNAT1, WNK1, DUSP26, ZC3H14, SPHKAP, DNAJC5, EIF2A,
PHF6, FOXP2, NLRP3, SLC26A7, SLC32A1, TTBK2, C9orf72, MIR155, MIR219A1, MIR375, MTCO2P12

Disease: Tauopathies
UMLS: C0949664
